# protein-L-histidine N-pros-methyltransferase activity

Organism: Mus musculus
Source: Gene Ontology annotations
Aspect: molecular function
Evidence codes: IBA biological aspect of ancestor; IDA direct assay; IEA electronic annotation; ISO sequence orthology

Catalysis of the reaction: L-histidyl-[protein] + S-adenosyl-L-methionine = N(pros)-methyl-L-histidyl-[protein] + S-adenosyl-L-homocysteine.

Genes annotated directly (2):
- Carnmt1 (carnosine N-methyltransferase 1): enables, IEA; ISO
- Mettl9 (methyltransferase like 9): enables, IDA (has input S100a9) PMID:33563959; IDA (has input Slc39a7) PMID:34218407; IEA; IBA; 1 more

Identifier: GO:0106370
Parent terms: is a N-methyltransferase activity; is a protein methyltransferase activity; is a S-adenosylmethionine-dependent methyltransferase activity
